# toll-like receptor 9 signaling pathway (GO:0034162)

Organism: Mus musculus
Source: miEAA, GO Annotations indirect mature

microRNAs (21):
- mmu-miR-1199-5p
- mmu-miR-129-1-3p
- mmu-miR-129-2-3p
- mmu-miR-129-5p
- mmu-miR-1896
- mmu-miR-1964-5p
- mmu-miR-3064-5p
- mmu-miR-3085-3p
- mmu-miR-3087-3p
- mmu-miR-3110-5p
- mmu-miR-3470a
- mmu-miR-466d-5p
- mmu-miR-466h-5p
- mmu-miR-466i-5p
- mmu-miR-466j
- mmu-miR-466k
- mmu-miR-466l-5p
- mmu-miR-466m-5p
- mmu-miR-466n-5p
- mmu-miR-5125
- mmu-miR-669m-5p
